Transcription factor: Stag2 (STAG2 cohesin complex component) (part 3 of 3)
Species: Mus musculus
Database: TFLink, small- and large-scale evidence

Targets, continued:
Ptpn13, Ptpn14, Ptpn18, Ptpn20, Ptpn22, Ptpn23, Ptpn3, Ptpn4, Ptpn5, Ptpn6, Ptpn7, Ptpn9, Ptpra, Ptprc, Ptprcap, Ptprd, Ptpre, Ptprf, Ptprg, Ptprj, Ptprm, Ptprn2, Ptpro, Ptprr, Ptprs,
Ptpru, Ptrh1, Ptrh2, Ptrhd1, Pts, Pttg1ip, Puf60, Pum1, Pum2, Pura, Purb, Pus1, Pus10, Pus3, Pus7, Pvr, Pwwp2a, Pwwp2b, Pwwp3a, Pxdc1, Pxdn, Pxk, Pxmp4, Pxn, Pxylp1,
Pycard, Pycr1, Pycr2, Pygb, Pygl, Pygo2, Pym1, Qki, Qpctl, Qrich1, Qrich2, Qrsl1, Qser1, Qsox1, Qtgal, Qtman, Qtrt1, Qtrt2, R3hcc1, R3hcc1l, R3hdm1, Rab10, Rab11a, Rab11b, Rab11fip2,
Rab12, Rab13, Rab14, Rab15, Rab18, Rab1a, Rab1b, Rab21, Rab22a, Rab23, Rab24, Rab25, Rab26, Rab27a, Rab27b, Rab28, Rab29, Rab2a, Rab2b, Rab30, Rab32, Rab33b, Rab34, Rab37, Rab3a,
Rab3gap1, Rab3gap2, Rab3ip, Rab40c, Rab43, Rab44, Rab5a, Rab5c, Rab5if, Rab6a, Rab6b, Rab7, Rab8a, Rab8b, Rabac1, Rabepk, Rabgap1, Rabgap1l, Rabgef1, Rabggta, Rabggtb, Rabif, Rabl3, Rac1, Rac2,
Rac3, Racgap1, Rad1, Rad17, Rad18, Rad21, Rad23a, Rad23b, Rad50, Rad51, Rad51ap1, Rad51b, Rad51c, Rad51d, Rad52, Rad54b, Rad54l, Rad54l2, Rad9a, Rad9b, Radil, Rae1, Raet1e, Raf1, Rai1,
Rai14, Ralbp1, Ralgapa1, Ralgapa2, Ralgapb, Ralgds, Ralgps2, Raly, Ramac, Ramacl, Ramp1, Ramp3, Ranbp1, Ranbp10, Ranbp17, Ranbp2, Ranbp3, Ranbp6, Ranbp9, Rangap1, Rap1b, Rap1gap, Rap1gds1, Rap2a, Rapgef1,
Rapgef2, Rapgef3, Rapgef6, Raph1, Rapsn, Rara, Rarb, Rarg, Rarres1, Rarres2, Rars1, Rars2, Rasa1, Rasa2, Rasa3, Rasa4, Rasal1, Rasal2, Rasal3, Rasd1, Rasgrf2, Rasgrp2, Rasgrp3, Rasl10a, Rasl11a,
Rasl12, Rasl2-9, Rassf1, Rassf10, Rassf2, Rassf3, Rassf5, Rassf6, Rassf7, Rassf8, Raver1, Rb1, Rb1cc1, Rbak, Rbbp5, Rbbp6, Rbbp9, Rbck1, Rbfa, Rbfox2, Rbfox3, Rbis, Rbks, Rbl1, Rbm12,
Rbm12b1, Rbm14, Rbm15, Rbm17, Rbm19, Rbm22, Rbm24, Rbm25, Rbm28, Rbm33, Rbm34, Rbm38, Rbm39, Rbm4, Rbm41, Rbm43, Rbm45, Rbm46, Rbm47, Rbm48, Rbm4b, Rbm5, Rbm6, Rbm7, Rbm8a,
Rbms1, Rbms2, Rbmxl2, Rbp2, Rbp7, Rbpj, Rbpjl, Rbpms, Rbsn, Rbx1, Rc3h1, Rc3h2, Rcan1, Rcan2, Rcbtb1, Rcbtb2, Rcc1, Rcc1l, Rcc2, Rccd1, Rchy1, Rcl1, Rcn1, Rcn2, Rcor1,
Rcor2, Rcor3, Rcsd1, Rd3, Rdh10, Rdh11, Rdh12, Rdh14, Rdh5, Rdm1, Rdx, Rec114, Rec8, Recql4, Reep2, Reep3, Reep6, Rela, Relb, Relch, Rell1, Rell2, Reln, Relt, Renbp,
Reps1, Rer1, Rere, Rerg, Resf1, Retreg1, Retreg2, Retreg3, Retsat, Rev1, Rev3l, Rex1bd, Rexo1, Rexo4, Rexo5, Rfc1, Rfc2, Rfc3, Rfc4, Rfc5, Rfesd, Rffl, Rfk, Rflnb, Rfpl4b,
Rft1, Rftn2, Rfwd3, Rfx1, Rfx2, Rfx3, Rfx4, Rfx5, Rfx7, Rfxank, Rgcc, Rgl1, Rgl2, Rgl3, Rgma, Rgp1, Rgs1, Rgs10, Rgs12, Rgs14, Rgs17, Rgs18, Rgs19, Rgs2, Rgs20,
Rgs21, Rgs22, Rgs3, Rgs6, Rgs7, Rgs9, Rgsl1, Rhbdd1, Rhbdd2, Rhbdf1, Rhbdf2, Rhbdl1, Rhbdl2, Rhcg, Rhd, Rheb, Rhebl1, Rhno1, Rho, Rhoa, Rhobtb2, Rhobtb3, Rhoc, Rhof, Rhog,
Rhoh, Rhoq, Rhot1, Rhot2, Rhou, Rhox2g, Rhpn1, Rhpn2, Ric1, Ric8a, Ric8b, Rictor, Rif1, Rigi, Rilp, Rilpl1, Rilpl2, Rimbp2, Rimkla, Rims3, Rin1, Rin2, Rin3, Ring1, Rinl,
Rint1, Riok1, Riok2, Riok3, Riox1, Ripk1, Ripk2, Ripk4, Ripor1, Ripor2, Ripor3, Ripply1, Ripply3, Rita1, Rlf, Rmc1, Rmdn1, Rmdn3, Rmnd1, Rmnd5a, Rmnd5b, Rmp64, Rnase12, Rnaseh1, Rnaseh2a,
Rnaseh2c, Rnasel, Rnd2, Rnd3, Rnf10, Rnf103, Rnf11, Rnf111, Rnf114, Rnf121, Rnf122, Rnf123, Rnf126, Rnf130, Rnf135, Rnf139, Rnf14, Rnf141, Rnf144a, Rnf144b, Rnf145, Rnf149, Rnf150, Rnf152, Rnf157,
Rnf167, Rnf168, Rnf17, Rnf170, Rnf181, Rnf183, Rnf185, Rnf187, Rnf19b, Rnf2, Rnf20, Rnf207, Rnf208, Rnf213, Rnf214, Rnf215, Rnf216, Rnf217, Rnf220, Rnf224, Rnf25, Rnf26rt, Rnf31, Rnf34, Rnf38,
Rnf39, Rnf4, Rnf41, Rnf43, Rnf44, Rnf6, Rnf7, Rnf7l, Rnf8, Rnft1, Rnft2, Rnls, Rnmt, Rnpc3, Rnpep, Rnpepl1, Rnps1, Ro60, Robo1, Robo2, Robo3, Rock1, Rogdi, Rom1, Romo1,
Ropn1l, Ror1, Ror2, Rora, Rorc, Rpa1, Rpain, Rpap1, Rpap2, Rpap3, Rpe, Rpf1, Rpf2, Rpgr, Rpgrip1, Rpgrip1l, Rph3a, Rpia, Rpl10a, Rpl11, Rpl12, Rpl13, Rpl13a, Rpl14, Rpl15,
Rpl18, Rpl18a, Rpl19, Rpl21, Rpl22, Rpl22l1, Rpl23, Rpl23a, Rpl24, Rpl26, Rpl27, Rpl27a, Rpl28, Rpl29, Rpl3, Rpl30, Rpl34, Rpl35, Rpl35a, Rpl36, Rpl36-ps4, Rpl36a, Rpl37, Rpl37a, Rpl38,
Rpl41, Rpl5, Rpl6, Rpl7, Rpl7a, Rpl7l1, Rpl9, Rplp0, Rplp2, Rpn2, Rpp14, Rpp21, Rpp25l, Rpp30, Rprd1a, Rprd1b, Rprd2, Rprm, Rps10, Rps11, Rps12, Rps13, Rps14, Rps15, Rps15a,
Rps16, Rps17, Rps19, Rps19bp1, Rps2, Rps20, Rps21, Rps23, Rps23rg1, Rps25, Rps26, Rps27, Rps27a, Rps27l, Rps28, Rps29, Rps3, Rps3a1, Rps5, Rps6ka1, Rps6ka3, Rps6ka4, Rps6ka5, Rps6kb1, Rps6kb2,
Rps6kc1, Rps7, Rps8, Rps9, Rptor, Rpusd1, Rpusd2, Rpusd3, Rraga, Rragb, Rragd, Rras2, Rrbp1, Rreb1, Rrh, Rrm1, Rrm2, Rrm2b, Rrn3, Rrp1, Rrp15, Rrp1b, Rrp7a, Rrp8, Rrp9,
Rrs1, Rsad1, Rsbn1, Rsbn1l, Rsf1, Rsl1, Rsl1d1, Rsl24d1, Rsph10b, Rsph6a, Rspo1, Rspo2, Rspry1, Rsrc1, Rsu1, Rtbdn, Rtca, Rtcb, Rtel1, Rtf1, Rtf2, Rtkn2, Rtl9, Rtn2, Rtn4,
Rtn4ip1, Rtn4r, Rtn4rl1, Rtp4, Rttn, Rubcn, Rubcnl, Rufy1, Rufy3, Rufy4, Rundc1, Rundc3a, Runx1t1, Runx2, Runx3, Rusc1, Rusc2, Rusf1, Ruvbl1, Ruvbl2, Rwdd1, Rwdd2a, Rwdd2b, Rwdd3, Rwdd4a,
Rxfp2, Rxfp3, Rxfp4, Rxra, Rxrb, Rxylt1, Rybp, Ryk, Ryr2, Ryr3, S100a1, S100a10, S100a13, S100a6, S100pbp, S1pr1, S1pr2, Saal1, Sack1b, Sack1d, Sack1e, Sack1h, Sacs, Sae1, Safb,
Safb2, Sag, Sall4, Samd10, Samd13, Samd15, Samd4, Samd5, Samd7, Samd8, Samd9l, Samhd1, Samm50, Samsn1, Samtor, Sanbr, Sap25, Sap30bp, Sar1b, Saraf, Sardh, Sarnp, Sars1, Sars2, Sart1,
Sart3, Sash1, Sash3, Sass6, Sat1, Satb1, Satb2, Sav1, Saxo1, Saxo2, Saxo5, Saxo6, Sbds, Sbf1, Sbf2, Sbk1, Sbk2, Sbno1, Sbno2, Sbp, Sbpl, Sbsn, Sbspon, Scaf1, Scaf11,
Scaf4, Scaf8, Scai, Scamp1, Scamp2, Scamp3, Scamp4, Scamp5, Scand1, Scap, Scara5, Scarb1, Scarb2, Scarf1, Sccpdh, Scd1, Scfd1, Scfd2, Scg2, Scg3, Scgb1b2, Scgb1b27, Scgb1c1, Scgb2b27, Schip1,
Sclt1, Scml2, Scn10a, Scn1a, Scn2a, Scn3a, Scn3b, Scn8a, Scn9a, Scnm1, Scnn1a, Scnn1g, Sco1, Sco2, Scp2, Scpep1, Scrib, Scrn1, Scrn2, Scrn3, Sctr, Scx, Scyl2, Scyl3, Sdad1,
Sdc1, Sdcbp, Sdcbp2, Sdccag8, Sde2, Sdf4, Sdha, Sdhaf3, Sdhaf4, Sdhb, Sdhc, Sdhd, Sdk1, Sdk2, Sdr9c7, Sds, Sec11a, Sec11c, Sec13, Sec14l1, Sec14l2, Sec22b, Sec22c, Sec23b, Sec23ip,
Sec24a, Sec24b, Sec24c, Sec24d, Sec31a, Sec61a1, Sec61a2, Sec61b, Sec61g, Sec62, Sec63, Secisbp2, Sectm1b, Seh1l, Sel1l, Selenof, Selenoi, Selenok, Selenom, Selenoo, Selenop, Selenos, Selenot, Selenov, Selenow,
Sell, Selplg, Sema3b, Sema3c, Sema3d, Sema3f, Sema3g, Sema4a, Sema4b, Sema4d, Sema4f, Sema4g, Sema5b, Sema6a, Sema6b, Sema6c, Senp3, Senp5, Senp6, Sephs1, Sephs2, Sepsecs, Septin1, Septin14, Septin2,
Septin4, Septin7, Septin9, Serac1, Serbp1, Serf2, Sergef, Serhl, Serinc1, Serinc3, Serinc4, Serp1, Serpina3f, Serpina3g, Serpina3i, Serpinb13, Serpinb1a, Serpinb3b, Serpinb6a, Serpinb6b, Serpinb6c, Serpinb8, Serpinb9, Serpine2, Serping1,
Serpini1, Sertad1, Sertad2, Sertad3, Sesn1, Sesn2, Sesn3, Set, Setd2, Setd3, Setd5, Setd6, Setd7, Setdb2, Setx, Sez6, Sez6l, Sez6l2, Sf1, Sf3a1, Sf3a3, Sf3b1, Sf3b2, Sf3b3, Sf3b4,
Sf3b6, Sfi1, Sfmbt1, Sfn, Sfpq, Sfr1, Sfrp4, Sfswap, Sft2d1, Sft2d2, Sfta2, Sfxn2, Sfxn3, Sfxn4, Sfxn5, Sgcd, Sgce, Sgcg, Sgcz, Sgf29, Sgk1, Sgk3, Sgms1, Sgo1, Sgo2,
Sgo2b, Sgpl1, Sgsh, Sgsm1, Sgsm2, Sgsm3, Sgtb, Sh2b1, Sh2b2, Sh2b3, Sh2d3c, Sh2d4b, Sh2d5, Sh3bgrl2, Sh3bp1, Sh3bp2, Sh3bp4, Sh3bp5, Sh3bp5l, Sh3d19, Sh3gl1, Sh3gl2, Sh3glb1, Sh3kbp1, Sh3rf1,
Sh3rf3, Sh3tc1, Shank1, Shank2, Shank3, Sharpin, Shb, Shc1, Shc4, Shcbp1, Shcbp1l, Shf, Shfl, Shisa2, Shisa3, Shisa4, Shisa5, Shisa7, Shisal2a, Shkbp1, Shld1, Shld2, Shmt2, Shoc2, Shox2,
Shpk, Shprh, Shq1, Shroom1, Shroom3, Shtn1, Siae, Siah1b, Siah2, Sidt2, Sigirr, Siglec15, Siglecg, Sigmar1, Sik1, Sik2, Sik3, Sike1, Sil1, Sin3a, Sin3b, Sinhcaf, Sipa1, Sipa1l3, Sirpa,
Sirt2, Sirt3, Sirt4, Sirt5, Sirt7, Six1, Six6, Ska1, Ska3, Skap2, Ski, Skic2, Skic3, Skic8, Skil, Skp1, Skp2, Sla, Slain2, Slamf1, Slamf7, Slbp, Slc10a5, Slc10a7, Slc11a1,
Slc12a2, Slc12a5, Slc12a6, Slc12a7, Slc12a8, Slc12a9, Slc13a2, Slc13a3, Slc13a5, Slc14a1, Slc14a2, Slc15a3, Slc15a5, Slc16a11, Slc16a14, Slc16a4, Slc16a5, Slc16a6, Slc16a9, Slc17a2, Slc17a5, Slc17a6, Slc17a8, Slc17a9, Slc18a2,
Slc19a1, Slc19a2, Slc19a3, Slc1a2, Slc1a4, Slc20a1, Slc20a2, Slc22a1, Slc22a15, Slc22a17, Slc22a21, Slc22a23, Slc22a4, Slc22a5, Slc22a7, Slc23a1, Slc23a2, Slc23a4, Slc24a3, Slc24a4, Slc25a1, Slc25a11, Slc25a12, Slc25a15, Slc25a16,
Slc25a19, Slc25a20, Slc25a22, Slc25a23, Slc25a25, Slc25a27, Slc25a28, Slc25a29, Slc25a3, Slc25a30, Slc25a31, Slc25a32, Slc25a34, Slc25a35, Slc25a36, Slc25a38, Slc25a39, Slc25a4, Slc25a42, Slc25a44, Slc25a45, Slc25a5, Slc25a51, Slc25a53, Slc26a10,
Slc26a11, Slc26a2, Slc26a5, Slc26a6, Slc26a8, Slc26a9, Slc27a1, Slc27a3, Slc27a4, Slc28a3, Slc29a1, Slc29a3, Slc2a1, Slc2a3, Slc2a4, Slc2a5, Slc2a9, Slc30a1, Slc30a10, Slc30a3, Slc30a5, Slc30a6, Slc30a7, Slc30a9, Slc31a1,
Slc31a2, Slc33a1, Slc33a2, Slc34a2, Slc35a1, Slc35a2, Slc35a4, Slc35b1, Slc35b2, Slc35b3, Slc35b4, Slc35d1, Slc35d2, Slc35d3, Slc35e1, Slc35e2, Slc35e4, Slc35f1, Slc35f3, Slc35f5, Slc35g3, Slc35h1, Slc36a1, Slc36a4, Slc37a1,
Slc37a2, Slc37a3, Slc38a1, Slc38a10, Slc38a12, Slc38a2, Slc38a3, Slc38a6, Slc38a8, Slc39a10, Slc39a11, Slc39a13, Slc39a14, Slc39a3, Slc39a6, Slc39a7, Slc39a8, Slc39a9, Slc43a1, Slc43a2, Slc44a1, Slc44a3, Slc45a4, Slc46a1, Slc46a3,
Slc47a2, Slc48a1, Slc49a4, Slc4a1ap, Slc4a2, Slc4a5, Slc4a7, Slc4a8, Slc50a1, Slc52a3, Slc5a11, Slc5a3, Slc5a5, Slc5a6, Slc5a8, Slc60a1, Slc60a2b, Slc61a1, Slc66a2, Slc66a3, Slc67a1, Slc67a2, Slc68a1, Slc68a2, Slc6a12,
Slc6a19, Slc6a2, Slc6a21, Slc6a4, Slc6a6, Slc6a8, Slc6a9, Slc71a2, Slc75a1, Slc7a1, Slc7a10, Slc7a11, Slc7a14, Slc7a3, Slc7a4, Slc7a7, Slc7a8, Slc7a9, Slc8a3, Slc8b1, Slc9a1, Slc9a4, Slc9a5, Slc9a8, Slc9a9,
Slc9b1, Slc9b2, Slc9d1, Slco1a7, Slco2a1, Slco2b1, Slco3a1, Slco4a1, Slco4c1, Slco5a1, Slco6d1, Slf1, Slitrk4, Slitrk5, Slitrk6, Slk, Slmap, Slpi, Sltm, Slx1b, Slx4, Slx4ip, Smad1, Smad3, Smad4,
Smad5, Smad6, Smad7, Smagp, Smap1, Smarca1, Smarca4, Smarca5, Smarcal1, Smarcb1, Smarcc2, Smarcd1, Smarcd2, Smarcd3, Smc1a, Smc2, Smc3, Smc4, Smc5, Smc6, Smchd1, Smcr8, Smdt1, Smg1, Smg6,
Smg7, Smg8, Smg9, Smim1, Smim10l1, Smim11, Smim12, Smim13, Smim14, Smim15, Smim22, Smim26, Smim29, Smim3, Smim30, Smim33, Smim45, Smim5, Smim8, Smndc1, Smo, Smox, Smpd1, Smpd2, Smpd4,
Smpdl3b, Smpx, Smr2l, Smtn, Smu1, Smurf1, Smyd2, Smyd3, Smyd4, Smyd5, Snai1, Snai2, Snap47, Snap91, Snapc2, Snapc3, Snapc4, Snapc5, Snapin, Sncb, Snd1, Sned1, Snf8, Snhg11, Snhg16,
Snorc, Snph, Snrk, Snrnp25, Snrnp27, Snrnp40, Snrnp48, Snrnp70, Snrpa, Snrpa1, Snrpb2, Snrpc, Snrpd1, Snrpd2, Snrpd3, Snrpe, Snrpg, Sntb2, Sntg1, Sntg2, Sntn, Snupn, Snurf, Snw1, Snx1,
Snx11, Snx12, Snx13, Snx14, Snx15, Snx17, Snx18, Snx19, Snx20, Snx21, Snx22, Snx24, Snx27, Snx29, Snx3, Snx31, Snx33, Snx5, Snx6, Snx7, Snx9, Soat1, Soat2, Socs1, Socs2,
Socs3, Socs4, Socs5, Socs6, Sod3, Son, Sorbs2, Sorcs2, Sord, Sorl1, Sos1, Sos2, Sowahb, Sox11, Sox12, Sox13, Sox14, Sox17, Sox21, Sox30, Sox7, Sox8, Sp1, Sp100, Sp110,
Sp2, Sp3, Sp4, Sp6, Sp7, Spa17, Spaca6, Spaca9, Spag17, Spag4, Spag5, Spag6, Spag7, Spag9, Spanxn4, Sparc, Spart, Spata1, Spata13, Spata2, Spata20, Spata24, Spata2l, Spata3, Spata31d1e,
Spata31e2, Spata31f3, Spata6, Spata6l, Spats1, Spats2, Spats2l, Spc24, Spc25, Spcs1, Spcs2, Spcs3, Spdef, Spdl1, Spdya, Spdye4b, Specc1, Spef1l, Spef2, Speg, Spesp1, Spg11, Spg21, Spg7, Sphk1,
Sphk2, Sphkap, Spic, Spice1, Spin1, Spin4, Spink10, Spink5, Spink8, Spint2, Spmap2, Spmip6, Spmip7, Spns1, Spns2, Spo11, Spock1, Spon1, Spon2, Spop, Spp1, Sppl2a, Sppl2b, Sppl3, Spred1,
Spred2, Spred3, Spring1, Sprn, Sprr2d, Sprr2h, Sprr4, Sprtn, Spry1, Spry2, Spry4, Spryd3, Spryd4, Spryd7, Spsb1, Spsb2, Spsb3, Spsb4, Spta1, Sptan1, Sptb, Sptbn1, Sptlc1, Sptlc2, Sptssb,
Spty2d1, Sqle, Sqstm1, Sra1, Srbd1, Src, Srcap, Srcin1, Srd5a3, Srebf1, Srebf2, Srek1ip1, Srf, Srfbp1, Srgap1, Srgap2, Srgap3, Srl, Srp14, Srp19, Srp68, Srp72, Srp9, Srpk1, Srpk2,
Srpk3, Srpra, Srprb, Srrd, Srrm1, Srrm2, Srrm3, Srrm4, Srrt, Srsf1, Srsf11, Srsf2, Srsf3, Srsf4, Srsf5, Srsf7, Srxn1, Sry, Ss18l2, Ssbp1, Ssbp2, Ssbp3, Ssc4d, Ssh2, Ssmem1,
Ssna1, Sspo, Ssr2, Ssr3, Ssr4, Ssrp1, Sstr2, Sstr5, St13, St18, St3gal1, St3gal2, St3gal4, St3gal6, St6gal1, St6gal2, St6galnac2, St6galnac3, St6galnac4, St6galnac5, St6galnac6, St7, St7l, St8sia1, St8sia4,
St8sia6, Stab1, Stag1, Stag2, Stag3, Stam, Stam2, Stap1, Stard10, Stard13, Stard3, Stard4, Stard5, Stard6, Stard9, Stat3, Stat5a, Stat5b, Stat6, Stau1, Stau2, Stc2, Steap1, Steap3, Stil,
Stim1, Stim2, Stimate, Stk10, Stk11ip, Stk16, Stk17b, Stk25, Stk26, Stk3, Stk32a, Stk32b, Stk32c, Stk33, Stk35, Stk36, Stk38, Stk38l, Stk4, Stk40, Stmn1, Stmnd1, Stn1, Stom, Stoml1,
Stoml2, Ston1, Ston2, Stox1, Stpg1, Stpg2, Stpg4, Stra8, Stradb, Strbp, Strn3, Stt3b, Stum, Stx11, Stx12, Stx16, Stx17, Stx18, Stx1b, Stx3, Stx4a, Stx5a, Stx6, Stx8, Stxbp2,
Stxbp3, Stxbp4, Stxbp5, Stxbp6, Styk1, Styx, Sub1, Sucla2, Suclg1, Suclg2, Suco, Suds3, Sufu, Sugct, Sugp1, Sugp2, Sugt1, Sulf1, Sulf2, Sult1d1, Sult2a3, Sult2b1, Sult4a1, Sult6b1, Sumf1,
Sumo1, Sumo3, Sun3, Suox, Supt20, Supt3, Supt4a, Supt5, Supt6, Supt7l, Supv3l1, Surf4, Surf6, Susd1, Susd2, Susd3, Susd4, Sv2c, Sval2, Svil, Svop, Svopl, Svs3a, Swap70, Swi5,
Swsap1, Swt1, Sybu, Syce2, Sycp2, Sycp2l, Syde2, Syk, Sympk, Syn2, Syn3, Sync, Syncrip, Syne1, Syne2, Syne3, Syngap1, Syngr1, Syngr2, Syngr3, Syngr4, Synj1, Synj2, Synj2bp, Synm,
Synpo, Synpo2, Synrg, Syp, Sypl1, Sys1, Syt1, Syt10, Syt11, Syt12, Syt13, Syt14, Syt2, Syt3, Syt5, Syt7, Syt8, Syt9, Sytl1, Syvn1, Szrd1, Taar7a, Tab1, Tab2, Tab3,
Tacc1, Tacc2, Tacc3, Taco1, Tacr3, Tacstd2, Tada2a, Tada2b, Tada3, Taf10, Taf11, Taf12, Taf13, Taf15, Taf1a, Taf1c, Taf1d, Taf3, Taf4, Taf4b, Taf5, Taf5l, Taf6, Taf6l, Taf8,
Taf9, Taf9b, Tafa2, Tafa3, Tafa4, Tagln2, Tal1, Tal2, Tamalin, Tamm41, Tanc2, Tango2, Tank, Taok1, Taok2, Tap1, Tap2, Tapbp, Tarbp1, Tarbp2, Tardbp, Tars1, Tars2, Tars3, Tas1r1,
Tas2r116, Tas2r40, Tas2r41, Tasor, Tasor2, Tasp1, Tatdn2, Tatdn3, Tax1bp1, Tax1bp3, Taz, Tbata, Tbc1d1, Tbc1d10b, Tbc1d10c, Tbc1d12, Tbc1d14, Tbc1d15, Tbc1d17, Tbc1d19, Tbc1d2, Tbc1d22a, Tbc1d22b, Tbc1d24, Tbc1d25,
Tbc1d30, Tbc1d31, Tbc1d32, Tbc1d4, Tbc1d5, Tbc1d7, Tbc1d8, Tbc1d9, Tbc1d9b, Tbcb, Tbcd, Tbcel, Tbck, Tbk1, Tbkbp1, Tbl1x, Tbl1xr1, Tbl2, Tbl3, Tbp, Tbpl1, Tbpl2, Tbrg1, Tbrg4, Tbx10,
Tbx18, Tbx20, Tbx3, Tbx6, Tbxas1, Tc2n, Tcaf1, Tcaf2, Tcaim, Tcam1, Tcea1, Tcea2, Tceal9, Tceanc, Tceanc2, Tcerg1, Tcerg1l, Tcf12, Tcf19, Tcf24, Tcf25, Tcf4, Tcf7l2, Tchhl1, Tchp,
Tcirg1, Tcl1b2, Tcp11, Tcp11l2, Tcstv6a, Tcta, Tcte2, Tctn1, Tctn3, Tdg, Tdh, Tdo2, Tdp1, Tdpoz2, Tdpoz3, Tdpoz8, Tdrd12, Tdrd3, Tdrd5, Tdrd7, Tdrd9, Tdrp, Tead3, Tec, Tecpr1,
Tecrl, Tectb, Tedc1, Tef, Tefm, Tekt5, Telo2, Tenm3, Tenm4, Tent2, Tent4b, Tent5a, Tent5b, Tent5c, Tent5d, Tep1, Terb1, Terb2, Terf1, Terf2, Terf2ip, Tert, Tes, Tesk1, Tesk2,
Tesmin, Tespa1, Tet1, Tet2, Tet3, Tex13b, Tex14, Tex19.1, Tex2, Tex21, Tex22, Tex261, Tex30, Tex47, Tex48, Tex53, Tex9, Tfam, Tfap2b, Tfap2c, Tfap4, Tfb1m, Tfb2m, Tfcp2l1, Tfdp2,
Tfeb, Tfec, Tff1, Tfg, Tfip11, Tfpt, Tfr2, Tfrc, Tg, Tgfa, Tgfb1, Tgfb1i1, Tgfb2, Tgfb3, Tgfbr1, Tgfbr2, Tgfbr3, Tgfbrap1, Tgif1, Tgif2, Tgm2, Tgs1, Thada, Thap1, Thap11,
Thap12, Thap2, Thap4, Thbd, Thbs1, Thbs3, Thbs4, Them4, Them6, Them7, Thg1l, Thnsl1, Thoc1, Thoc3, Thoc6, Thoc7, Thpo, Thra, Thrap3, Thrb, Thsd1, Thsd4, Thsd7a, Thsd7b, Thtpa,
Thumpd1, Thumpd2, Thumpd3, Thyn1, Tia1, Tial1, Tiam1, Ticam1, Tie1, Tifa, Tigar, Tigd2, Tigd5, Timcc, Timeless, Timm10, Timm10b, Timm13, Timm17a, Timm21, Timm22, Timm23, Timm29, Timm44, Timm8a2,
Timm8b, Timm9, Timp1, Timp2, Timp3, Tinf2, Tiparp, Tiprl, Tirap, Tjap1, Tjp1, Tjp2, Tjp3, Tk1, Tkfc, Tlcd1, Tlcd2, Tlcd3a, Tlcd5, Tle1, Tle2, Tle3, Tle4, Tle6, Tlk1,
Tlk2, Tll1, Tln1, Tlr1, Tlr11, Tlr2, Tlr5, Tlr6, Tlr8, Tlr9, Tm2d1, Tm2d3, Tm4sf20, Tm4sf5, Tm6sf1, Tm7sf2, Tm9sf1, Tm9sf2, Tm9sf4, Tma16, Tmbim1, Tmbim4, Tmbim6, Tmc3, Tmc4,
Tmc6, Tmc8, Tmcc1, Tmcc2, Tmcc3, Tmco1, Tmco4, Tmed1, Tmed10, Tmed2, Tmed4, Tmed6, Tmed9, Tmeff2, Tmem101, Tmem102, Tmem106b, Tmem106c, Tmem107, Tmem108, Tmem109, Tmem11, Tmem115, Tmem116, Tmem119,
Tmem120a, Tmem120b, Tmem123, Tmem125, Tmem126a, Tmem126b, Tmem127, Tmem128, Tmem129, Tmem131, Tmem131l, Tmem132a, Tmem135, Tmem138, Tmem140, Tmem143, Tmem147, Tmem14a, Tmem14c, Tmem150a, Tmem150c, Tmem151b, Tmem158, Tmem161a, Tmem161b,
Tmem163, Tmem164, Tmem165, Tmem167, Tmem167b, Tmem168, Tmem169, Tmem170, Tmem170b, Tmem174, Tmem175, Tmem177, Tmem178b, Tmem179b, Tmem181a, Tmem183a, Tmem184b, Tmem184c, Tmem185a, Tmem185b, Tmem186, Tmem19, Tmem191, Tmem192, Tmem200a,
Tmem200c, Tmem201, Tmem203, Tmem205, Tmem208, Tmem214, Tmem215, Tmem217, Tmem219, Tmem220, Tmem223, Tmem229b, Tmem230, Tmem231, Tmem232, Tmem237, Tmem238, Tmem240, Tmem242, Tmem245, Tmem247, Tmem248, Tmem256, Tmem258, Tmem259,
Tmem26, Tmem260, Tmem267, Tmem268, Tmem270, Tmem271rt, Tmem273, Tmem33, Tmem35b, Tmem39a, Tmem40, Tmem41a, Tmem41b, Tmem42, Tmem43, Tmem44, Tmem45b, Tmem59, Tmem60, Tmem62, Tmem63c, Tmem65, Tmem68, Tmem69, Tmem70,
Tmem71, Tmem74b, Tmem79, Tmem80, Tmem82, Tmem87b, Tmem9, Tmem94, Tmem97, Tmem9b, Tmigd3, Tmod2, Tmod3, Tmod4, Tmppe, Tmprss11g, Tmprss12, Tmprss13, Tmprss5, Tmprss7, Tmsb10, Tmsb4x, Tmt1a, Tmtc3, Tmtc4,
Tmub1, Tmub2, Tmx1, Tmx2, Tmx3, Tmx4, Tnf, Tnfaip1, Tnfaip3, Tnfaip8, Tnfaip8l2, Tnfrsf11a, Tnfrsf11b, Tnfrsf12a, Tnfrsf14, Tnfrsf17, Tnfrsf18, Tnfrsf1a, Tnfrsf21, Tnfrsf22, Tnfrsf23, Tnfrsf9, Tnfsf10, Tnfsf11, Tnfsf14,
Tnik, Tnip1, Tnip2, Tnip3, Tnk1, Tnk2, Tnni1, Tnni3, Tnnt1, Tnnt2, Tnnt3, Tnp1, Tnpo1, Tnpo2, Tnpo3, Tnr, Tnrc18, Tnrc6a, Tnrc6b, Tnrc6c, Tns1, Tns3, Tob1, Tob2, Toe1,
Togaram1, Togaram2, Tollip, Tom1l1, Tom1l2, Tomm20, Tomm20l, Tomm22, Tomm40, Tomm40l, Tomm5, Tomm6, Tomm7, Tomm70a, Top1, Top1mt, Top2a, Top2b, Top3a, Top3b, Topaz1, Topbp1, Topors, Tor1a, Tor1aip1,
Tor1aip2, Tor1b, Tor2a, Tor3a, Tox, Tox4, Tpbg, Tpcn2, Tpd52, Tpd52l1, Tpd52l2, Tpgs1, Tpgs2, Tph1, Tph2, Tpk1, Tpm1, Tpm3, Tpp1, Tpp2, Tppp, Tppp3, Tpr, Tpra1, Tprkb,
Tpst1, Tpst2, Tpt1, Tpx2, Tra2a, Tra2b, Trabd, Trabd2b, Tradd, Traf3ip2, Traf3ip3, Traf5, Traf6, Traf7, Traip, Traj23, Traj24, Traj37, Traj41, Traj42, Traj57, Trak2, Tram1, Tram2, Trap1,
Trappc10, Trappc11, Trappc13, Trappc14, Trappc2, Trappc2l, Trappc3, Trappc3l, Trappc4, Trappc5, Trappc8, Trappc9, Trav10n, Trav12-1, Trav12-3, Trav13-1, Trav17, Trav18, Trav19, Trav23, Trav3-1, Trav3-3, Trav3-4, Trav5-1, Trav5-4,
Trav6-1, Trav6-2, Trav6-4, Trav6-7-dv9, Trav6d-4, Trav6n-6, Trav7-1, Trav7-5, Trav7d-4, Trav8d-1, Trav8d-2, Trav8n-2, Trbj1-4, Trbj1-5, Trbj1-6, Trbj1-7, Trbj2-1, Trbv1, Trbv12-1, Trbv12-2, Trbv2, Trbv20, Trbv23, Trbv31, Trdj2,
Trdmt1, Trdv1, Trem2, Treml2, Treml4, Trex1, Trf, Trgc3, Trgj2, Trgv4, Trgv7, Triap1, Trib1, Trib2, Trib3, Trim11, Trim12c, Trim13, Trim14, Trim16, Trim2, Trim23, Trim24, Trim25, Trim26,
Trim28, Trim3, Trim30a, Trim30b, Trim30d, Trim32, Trim34a, Trim34b, Trim35, Trim36, Trim41, Trim44, Trim45, Trim46, Trim47, Trim59, Trim62, Trim66, Trim67, Trim68, Trim69, Trim7, Trim71, Trim8, Trim80,
Triml2, Trio, Triobp, Trip10, Trip11, Trip12, Trip4, Trip6, Trir, Trit1, Trmo, Trmt1, Trmt10a, Trmt112, Trmt13, Trmt1l, Trmt2a, Trmt44, Trmt5, Trmt6, Trmu, Trnau1ap, Trnt1, Troap, Trp53,
Trp53bp1, Trp53bp2, Trp53i11, Trp53i13, Trp53inp1, Trp53inp2, Trp53rkb, Trpa1, Trpc1, Trpc3, Trpc4, Trpc4ap, Trpc5os, Trpc6, Trpc7, Trpm1, Trpm2, Trpm3, Trpm4, Trpm5, Trpm6, Trpm7, Trpm8, Trps1, Trpv2,
Trpv4, Trrap, Trub1, Trub2, Tsacc, Tsc1, Tsc2, Tsc22d1, Tsc22d2, Tsc22d3, Tsc22d4, Tsen15, Tsen34, Tsen54, Tsfm, Tsg101, Tsga10, Tsga13, Tshr, Tshz1, Tshz2, Tsku, Tslp, Tsn, Tsnax,
Tsnaxip1, Tspan1, Tspan12, Tspan14, Tspan17, Tspan31, Tspan32, Tspan4, Tspan5, Tspan6, Tspan9, Tspear, Tspo, Tspoap1, Tspyl4, Tspyl5, Tsr1, Tsr2, Tsr3, Tssc4, Tssk6, Tstd1, Tstd2, Tstd3, Ttbk2,
Ttc1, Ttc13, Ttc14, Ttc16, Ttc17, Ttc19, Ttc21b, Ttc24, Ttc27, Ttc28, Ttc32, Ttc33, Ttc39a, Ttc39c, Ttc39d, Ttc4, Ttc5, Ttc6, Ttc7, Ttc7b, Ttc8, Ttc9b, Ttc9c, Ttf1, Tti1,
Tti2, Ttk, Ttll11, Ttll12, Ttll13, Ttll4, Ttll5, Ttll6, Ttll7, Ttll9, Ttn, Ttpa, Ttpal, Ttr, Ttyh1, Ttyh2, Ttyh3, Tuba1a, Tuba1b, Tuba4a, Tubb2a, Tubb2b, Tubb4b, Tubb6, Tubd1,
Tubg1, Tubgcp3, Tubgcp4, Tubgcp5, Tufm, Tulp1, Tulp2, Tulp4, Tusc1, Tusc2, Tusc3, Tut1, Tut4, Tut7, Tvp23a, Tvp23b, Twf1, Twsg1, Txk, Txlna, Txlnb, Txlng, Txn1, Txn2, Txndc11,
Txndc15, Txndc17, Txndc5, Txndc9, Txnip, Txnl1, Txnl4a, Txnl4b, Txnrd1, Txnrd2, Tyms, Tyro3, Tysnd1, Tyw1, Tyw2, Tyw3, Tyw5, Tzmp1, U2surp, Uaca, Uap1, Uap1l1, Uba1, Uba2, Uba5,
Uba52, Uba7, Ubac1, Ubac2, Ubald1, Ubald2, Ubap1, Ubap2, Ubap2l, Ubash3a, Ubb, Ubc, Ubd, Ube2b, Ube2d1, Ube2d3, Ube2e1, Ube2e2, Ube2e3, Ube2f, Ube2g1, Ube2g2, Ube2h, Ube2i, Ube2j1,
Ube2j2, Ube2k, Ube2l3, Ube2l6, Ube2n, Ube2o, Ube2q1, Ube2q2, Ube2ql1, Ube2r2, Ube2s, Ube2u, Ube2v1, Ube2v2, Ube2w, Ube2z, Ube3a, Ube3b, Ube3c, Ube3d, Ube4a, Ube4b, Ubfd1, Ubiad1, Ubl3,
Ubl5, Ubl7, Ublcp1, Ubn1, Ubn2, Ubp1, Ubqln4, Ubr1, Ubr2, Ubr3, Ubr4, Ubr7, Ubtd1, Ubxn1, Ubxn10, Ubxn11, Ubxn2b, Ubxn4, Ubxn6, Ubxn8, Uchl3, Uchl5, Uck1, Uck2, Uckl1,
Ucp1, Ucp2, Ufc1, Ufd1, Ufl1, Ufsp1, Ufsp2, Ugcg, Ugdh, Uggt1, Uggt2, Ugp2, Ugt1a6a, Ugt1a8, Ugt1a9, Uimc1, Ulbp1, Ulk1, Ulk3, Ulk4, Umad1, Unc119, Unc13a, Unc13b, Unc13c,
Unc13d, Unc45a, Unc45b, Unc50, Unc5c, Unc5cl, Unc79, Unc80, Ung, Unk, Unkl, Uox, Upb1, Upf1, Upf3a, Upk1a, Upk2, Upk3bl, Upp1, Upp2, Uqcc2, Uqcc3, Uqcc4, Uqcc5, Uqcc6,
Uqcr10, Uqcr11, Uqcrb, Uqcrc1, Uqcrc2, Uqcrh, Uqcrq, Urb1, Urb2, Urgcp, Uros, Usb1, Use1, Usf1, Usf2, Usf3, Ush1c, Ush1g, Ush2a, Uso1, Usp10, Usp12, Usp14, Usp18, Usp19,
Usp2, Usp20, Usp21, Usp22, Usp24, Usp27x, Usp28, Usp29, Usp3, Usp30, Usp31, Usp34, Usp36, Usp37, Usp38, Usp4, Usp40, Usp42, Usp43, Usp45, Usp46, Usp47, Usp48, Usp49, Usp5,
Usp53, Usp54, Usp6nl, Usp8, Usp9x, Uspl1, Ust, Utf1, Utp11, Utp14a, Utp15, Utp18, Utp20, Utp25, Utp3, Utp6, Uty, Uvssa, Uxs1, Vamp1, Vamp3, Vamp4, Vamp5, Vamp8, Vangl1,
Vangl2, Vapa, Vapb, Vars1, Vars2, Vash1, Vash2, Vasp, Vav1, Vav2, Vav3, Vax1, Vcan, Vcl, Vcpip1, Vcpkmt, Vdac1, Vdac2, Vdac3, Vdr, Vegfa, Vegfb, Vegfc, Vegfd, Veph1,
Vezf1, Vezt, Vgf, Vgll3, Vgll4, Vil1, Vill, Vim, Vip, Vipas39, Vipr1, Virma, Vkorc1, Vldlr, Vma12, Vma22, Vmac, Vmn1r1, Vmn1r183, Vmn1r193, Vmn1r197, Vmn1r21, Vmn1r214, Vmn1r224, Vmn1r226,
Vmn1r230, Vmn1r235, Vmn1r237, Vmn1r27, Vmn1r49, Vmn1r55, Vmn1r80, Vmn1r88, Vmn1r9, Vmn2r104, Vmn2r110, Vmn2r111, Vmn2r112, Vmn2r116, Vmn2r19, Vmn2r51, Vmn2r69, Vmn2r71, Vmn2r77, Vmn2r80, Vmn2r85, Vmn2r92, Vmn2r95, Vmn2r99, Vmp1,
Vopp1, Vps11, Vps13a, Vps13b, Vps13d, Vps16, Vps18, Vps25, Vps26a, Vps26c, Vps28, Vps29, Vps33a, Vps33b, Vps35, Vps35l, Vps36, Vps37a, Vps37c, Vps37d, Vps39, Vps41, Vps45, Vps4a, Vps4b,
Vps50, Vps51, Vps54, Vps72, Vps8, Vrk1, Vrk2, Vsig1, Vsig10, Vsig2, Vsir, Vstm2l, Vstm5, Vta1, Vti1a, Vwa3a, Vwa3b, Vwa5a, Vwa5b1, Vwa5b2, Vwa8, Vwc2l, Vwf, Vxn, Wac,
Wapl, Wars1, Wars2, Was, Wasf1, Washc1, Washc2, Washc4, Wasl, Wbp1, Wbp11, Wbp1l, Wbp2, Wbp4, Wdfy1, Wdfy2, Wdfy4, Wdhd1, Wdpcp, Wdr1, Wdr11, Wdr12, Wdr17, Wdr18, Wdr24,
Wdr25, Wdr26, Wdr27, Wdr3, Wdr36, Wdr37, Wdr38, Wdr4, Wdr41, Wdr44, Wdr45b, Wdr46, Wdr48, Wdr5, Wdr53, Wdr54, Wdr59, Wdr7, Wdr70, Wdr73, Wdr75, Wdr76, Wdr77, Wdr81, Wdr82,
Wdr83, Wdr89, Wdr90, Wdr93, Wdr95, Wdsub1, Wdtc1, Wee1, Wee2, Wfdc10, Wfdc15b, Wfdc3, Wfs1, Whamm, Whrn, Wif1, Wipf1, Wipf2, Wipf3, Wipi2, Wiz, Wls, Wnk1, Wnk2, Wnk4,
Wnt1, Wnt11, Wnt16, Wnt2, Wnt5b, Wnt7a, Wnt7b, Wrap53, Wrap73, Wrnip1, Wsb1, Wsb2, Wtap, Wwc1, Wwox, Wwp1, Wwp2, Wwtr1, Xab2, Xaf1, Xbp1, Xcl1, Xiap, Xirp2, Xkr6,
Xkr8, Xndc1, Xntrpc, Xpnpep1, Xpnpep3, Xpo1, Xpo4, Xpo6, Xpot, Xrcc2, Xrcc3, Xrcc4, Xrcc5, Xrcc6, Xrn1, Xrra1, Xtbd1, Xxylt1, Xylt1, Yae1d1, Yap1, Yars1, Yars2, Ydjc, Yeats4,
Yif1a, Yif1b, Yipf1, Yipf2, Yipf3, Yipf4, Yipf5, Yipf6, Yjefn3, Yju2, Yju2b, Ylpm1, Yme1l1, Yod1, Ypel1, Ypel5, Yrdc, Ythdc1, Ythdf2, Ywhab, Ywhae, Ywhag, Ywhah, Ywhaq, Ywhaz,
Yy1, Yy2, Zan, Zar1l, Zbbx, Zbed3, Zbed4, Zbed6, Zbp1, Zbtb11, Zbtb12, Zbtb14, Zbtb16, Zbtb17, Zbtb18, Zbtb20, Zbtb21, Zbtb22, Zbtb24, Zbtb3, Zbtb33, Zbtb34, Zbtb37, Zbtb38, Zbtb39,
Zbtb4, Zbtb40, Zbtb41, Zbtb43, Zbtb44, Zbtb45, Zbtb48, Zbtb49, Zbtb5, Zbtb7a, Zbtb7b, Zbtb7c, Zbtb8b, Zbtb9, Zc2hc1b, Zc3h10, Zc3h11a, Zc3h12a, Zc3h12b, Zc3h12c, Zc3h13, Zc3h14, Zc3h15, Zc3h18, Zc3h3,
Zc3h6, Zc3h7a, Zc3h8, Zc3hav1l, Zc3hc1, Zcchc10, Zcchc14, Zcchc17, Zcchc2, Zcchc4, Zcchc7, Zcchc8, Zcchc9, Zcwpw1, Zdhhc1, Zdhhc14, Zdhhc16, Zdhhc17, Zdhhc18, Zdhhc2, Zdhhc21, Zdhhc24, Zdhhc3, Zdhhc4, Zdhhc6,
Zdhhc7, Zeb2, Zer1, Zfand2a, Zfand2b, Zfand3, Zfand4, Zfand5, Zfas1, Zfat, Zfc3h1, Zfhx3, Zfhx4, Zfp1, Zfp1004, Zfp1005, Zfp1006, Zfp101, Zfp106, Zfp109, Zfp11, Zfp110, Zfp111, Zfp113, Zfp114,
Zfp119a, Zfp119b, Zfp12, Zfp128, Zfp13, Zfp142, Zfp143, Zfp146, Zfp148, Zfp160, Zfp174, Zfp180, Zfp182, Zfp184, Zfp189, Zfp2, Zfp202, Zfp207, Zfp212, Zfp213, Zfp217, Zfp219, Zfp229, Zfp235, Zfp236,
Zfp239, Zfp24, Zfp248, Zfp251, Zfp26, Zfp260, Zfp263, Zfp267, Zfp273, Zfp277, Zfp28, Zfp280b, Zfp280d, Zfp281, Zfp282, Zfp286, Zfp296, Zfp30, Zfp318, Zfp319, Zfp322a, Zfp326, Zfp329, Zfp341, Zfp345,
Zfp346, Zfp35, Zfp354a, Zfp354c, Zfp358, Zfp36, Zfp362, Zfp369, Zfp36l1, Zfp36l2, Zfp36l3, Zfp37, Zfp383, Zfp384, Zfp385a, Zfp385b, Zfp385c, Zfp395, Zfp397, Zfp398, Zfp40, Zfp408, Zfp41, Zfp410, Zfp414,
Zfp420, Zfp422, Zfp426, Zfp428, Zfp438, Zfp444, Zfp446, Zfp451, Zfp456, Zfp457, Zfp458, Zfp46, Zfp462, Zfp467, Zfp472, Zfp473, Zfp488, Zfp493, Zfp503, Zfp507, Zfp51, Zfp512, Zfp512b, Zfp513, Zfp518a,
Zfp521, Zfp523, Zfp524, Zfp536, Zfp54, Zfp551, Zfp558, Zfp560, Zfp563, Zfp566, Zfp568, Zfp57, Zfp574, Zfp575, Zfp579, Zfp58, Zfp592, Zfp593, Zfp595, Zfp597, Zfp598, Zfp599, Zfp60, Zfp605, Zfp606,
Zfp607b, Zfp608, Zfp609, Zfp61, Zfp617, Zfp618, Zfp619, Zfp62, Zfp622, Zfp623, Zfp628, Zfp637, Zfp638, Zfp639, Zfp64, Zfp644, Zfp646, Zfp648, Zfp65, Zfp652, Zfp653, Zfp654, Zfp655, Zfp658, Zfp661,
Zfp663, Zfp664, Zfp667, Zfp668, Zfp672, Zfp677, Zfp68, Zfp687, Zfp688, Zfp69, Zfp691, Zfp697, Zfp7, Zfp703, Zfp704, Zfp706, Zfp707, Zfp708, Zfp709, Zfp710, Zfp712, Zfp715, Zfp719, Zfp729a, Zfp729b,
Zfp738, Zfp74, Zfp740, Zfp746, Zfp747, Zfp748, Zfp750, Zfp758, Zfp760, Zfp763, Zfp764, Zfp764l1, Zfp768, Zfp771, Zfp777, Zfp786, Zfp788, Zfp790, Zfp799, Zfp800, Zfp804b, Zfp809, Zfp81, Zfp810, Zfp811,
Zfp82, Zfp825, Zfp827, Zfp839, Zfp846, Zfp85, Zfp850, Zfp866, Zfp868, Zfp87, Zfp874b, Zfp882, Zfp9, Zfp90, Zfp91, Zfp93, Zfp933, Zfp936, Zfp94, Zfp943, Zfp944, Zfp945, Zfp946, Zfp947, Zfp948,
Zfp949, Zfp950, Zfp952, Zfp956, Zfp957, Zfp959, Zfp960, Zfp961, Zfp963, Zfp972, Zfp975, Zfp981, Zfp982, Zfp983, Zfp995, Zfpl1, Zfpm1, Zfpm2, Zfr, Zfyve1, Zfyve16, Zfyve19, Zfyve26, Zfyve27, Zfyve9,
Zhx1, Zhx2, Zic1, Zic4, Zic5, Zik1, Zim1, Zkscan1, Zkscan14, Zkscan16, Zkscan17, Zkscan3, Zkscan5, Zkscan6, Zkscan8, Zmat4, Zmat5, Zmiz1, Zmiz2, Zmym2, Zmym3, Zmym6, Zmynd8, Znfx1, Zng1,
Znhit1, Znhit2, Znrf1, Znrf2, Znrf3, Zp2, Zp3, Zpbp2, Zranb1, Zranb2, Zranb3, Zscan10, Zscan12, Zscan2, Zscan20, Zscan21, Zscan22, Zscan25, Zscan26, Zscan5b, Zswim1, Zswim2, Zswim3, Zswim5, Zswim6,
Zswim7, Zswim9, Zup1, Zwilch, Zwint, Zxdc, Zyx, Zzef1, Zzz3
